Organism: Homo sapiens
Source: Harmonizome dataset GeneRIF Biological Term Annotations
Set type: biological term
Association: gene-biological term associations from literature-supported statements describing functions of genes
Measurement: association by literature curation

Genes (339):
ACAN, ACTN2, ADAMTS13, ADAMTS20, ADAMTSL1, ADAP1, AICDA, ANK1, ANXA11, ANXA7, APC, APC2, APOA1, APOA2, APOA5, APOB, APOE, APP, AR, ARFGEF1, ARHGAP20, ARX, ASF1A, ATG16L1, ATN1,
ATXN1, ATXN10, ATXN2, ATXN3, ATXN7, ATXN8, ATXN8OS, AUH, B3GLCT, BAX, BCL2, BEAN1, BRCA1, BRCA2, BRIP1, C3, C9orf72, CA10, CACNA1A, CACNA1H, CACNA1I, CAMK4, CASP1, CATSPER3, CBY1,
CCKBR, CCL2, CD209, CDKN1A, CDKN2D, CELF1, CENPA, CFH, CFHR1, CFTR, CIITA, CLEC4M, CLOCK, CLSPN, CNBP, CNR1, CNTN1, COL1A1, COL1A2, COL6A2, COMT, CORIN, CR1, CR2, CSTB,
CTBP1, CTBP2, CTCF, CTNNB1, CXCL8, CYP11A1, CYP17A1, CYP19A1, DAB1, DBH, DICER1, DLL1, DLL4, DMD, DMPK, DNASE1, DNMT1, DPY19L2, DRD4, DST, DUSP12, E2F4, ECE1, ECT2, EGFR,
EPB41, ERBIN, ERCC1, ERCC6, ESR1, ESR2, ESRRA, EXO1, F8, FANK1, FCGRT, FEN1, FGF2, FLNA, FLNB, FLT3, FMR1, FN1, FOXC2, FRA1H, FSHR, FXN, GALNT1, GNAS, GP1BA,
GPX1, GRN, HDAC1, HIRA, HLCS, HMCN1, HMG20B, HMOX1, HNRNPA1, HNRNPK, HNRNPL, HOXA1, HP, HSD11B2, HSF1, HSP90AB1, HSPA1A, HTT, IDO1, IFIT2, IFNG, IGF1, IGF1R, IKBKG, IL10,
IL13RA1, IL1R1, IL1RN, IL4, IL6, INS, ITGA2B, ITGB4, IWS1, JPH3, KCNN3, KHDRBS1, KIF21A, KLK3, KNL1, KPNA1, KRT4, L3MBTL2, LDLR, LEF1, LINGO1, LMNA, LRP2BP, LRP5, LRPAP1,
LRRFIP1, LRRK2, MACF1, MAML1, MAOA, MAOB, MAPT, MARK2, MBNL1, MCL1, MDC1, MEF2A, MICA, MID1, MIF, MIR512-1, MIR512-2, MKI67, MMP2, MMP9, MPO, MPZ, MRE11, MSH2, MSH3,
MSH6, MTHFR, MUC1, MUC6, MUC7, NAIP, NBN, NCOR1, NDC1, NEK2, NEWENTRY, NFKB1, NOD1, NOD2, NOS1, NOS2, NOS3, NOTCH1, NOTCH2, NOTCH3, NSD1, NSMAF, OBSCN, OGG1, OSTF1,
PABPC1, PABPN1, PAK1, PAK3, PAPPA, PAX5, PAX6, PBX1, PCBD2, PCBP2, PCSK9, PDCD6IP, PER3, PHOX2B, PKD1, PKHD1, PLA2G4C, PLEKHG4, PLK1, PLP1, POC5, POFUT1, POLB, POLG, POT1,
POU2F1, POU2F2, PPARG, PPP1R13L, PPP2R1A, PRKCA, PRKCD, PRKDC, PRKRA, PRNP, PTPA, PTPN21, PTPN5, PTPRS, PTPRZ1, RAD50, RAD51, RASGRF1, RBPJ, RELN, RSPO3, RXFP1, RXFP2, SCML2, SCT,
SFMBT1, SFTPA1, SHBG, SLC4A1, SLC6A18, SLC6A3, SLC6A4, SMARCA4, SMYD3, SNCA, SND1, SORL1, SORT1, SP1, SPAG16, SPIN1, SPTA1, SPTB, SRD5A2, STAB2, STAT6, TAF10, TBP, TERC, TERF1,
TERF2, TERT, TEX14, TGFBR2, THBS1, TIMELESS, TINF2, TLR2, TLR3, TLR8, TMPRSS2, TNC, TNF, TNFRSF1B, TNPO1, TOP1, TOPBP1, TP53, TP53I3, TPMT, TRIL, TRPA1, TSHR, TTN, TWIST1,
TYMS, UBN1, UGT1A1, USO1, UTRN, VLDLR, VTN, VWF, WIF1, XPC, XPO1, XRCC5, XRCC6, ZBTB7A

Set: repeats
